# GO0007216 g protein coupled glutamate receptor signaling pathway

Organism: Mus musculus
Source: miEAA, miRWalk GO mature

microRNAs (4):
mmu-miR-34b-5p mmu-let-7b-5p mmu-miR-26a-5p mmu-miR-30e-5p
